Gene list: Hep3B2-1-7
Species: Homo sapiens
Database: Harmonizome dataset Sanger Dependency Map Cancer Cell Line Proteomics
Description: cell line derived from Hepatocellular Carcinoma Tumour (Cell Model Passports, SIDM00672)
Link: https://cellmodelpassports.sanger.ac.uk/passports/SIDM00672
Set type: cell line
Association: gene-cell line associations by differential expression of genes across cell lines
Measurement: protein expression by mass spectrometry

Higher abundance (98):
- EML4 (EMAP like 4)
- SHCBP1 (SHC binding and spindle associated 1)
- C2orf72 (chromosome 2 open reading frame 72)
- LOC105373026
- DTX4 (deltex E3 ubiquitin ligase 4)
- FAM8A1 (family with sequence similarity 8 member A1)
- CAT (catalase)
- SRP14 (signal recognition particle 14)
- ERCC5 (ERCC excision repair 5, endonuclease)
- ASPM (assembly factor for spindle microtubules)
- TST (thiosulfate sulfurtransferase)
- PIK3C2A (phosphatidylinositol-4-phosphate 3-kinase catalytic subunit type 2 alpha)
- TGFBR2 (transforming growth factor beta receptor 2)
- FDPS (farnesyl diphosphate synthase)
- B4GAT1 (beta-1,4-glucuronyltransferase 1)
- PPP6R3 (protein phosphatase 6 regulatory subunit 3)
- HMGCS1 (3-hydroxy-3-methylglutaryl-CoA synthase 1)
- GLUD1 (glutamate dehydrogenase 1)
- SF3B2 (splicing factor 3b subunit 2)
- NADK2 (NAD kinase 2, mitochondrial)
- PSAT1 (phosphoserine aminotransferase 1)
- PABPC1L (poly(A) binding protein cytoplasmic 1 like)
- ASH2L (ASH2 like, histone lysine methyltransferase complex subunit)
- ACTR1B (actin related protein 1B)
- GGCX (gamma-glutamyl carboxylase)
- APOE (apolipoprotein E)
- ALDH16A1 (aldehyde dehydrogenase 16 family member A1)
- POP4 (POP4 ribonuclease P/MRP subunit)
- VRK2 (VRK serine/threonine kinase 2)
- NIPSNAP1 (nipsnap homolog 1)
- PLIN4 (perilipin 4)
- RAB1B (RAB1B, member RAS oncogene family)
- MRPS6 (mitochondrial ribosomal protein S6)
- DDAH2 (DDAH family member 2, ADMA-independent)
- SPTBN1 (spectrin beta, non-erythrocytic 1)
- SUMF1 (sulfatase modifying factor 1)
- PPP6R2 (protein phosphatase 6 regulatory subunit 2)
- DERA (deoxyribose-phosphate aldolase)
- DHCR7 (7-dehydrocholesterol reductase)
- RFC1 (replication factor C subunit 1)
- NEU1 (neuraminidase 1)
- MPST (mercaptopyruvate sulfurtransferase)
- DPCD (deleted in primary ciliary dyskinesia homolog (mouse))
- DUSP9 (dual specificity phosphatase 9)
- AK3 (adenylate kinase 3)
- WNK1 (WNK lysine deficient protein kinase 1)
- POLE (DNA polymerase epsilon, catalytic subunit)
- C3 (complement C3)
- DYNLL1 (dynein light chain LC8-type 1)
- MAN1A1 (mannosidase alpha class 1A member 1)
- PREP (prolyl endopeptidase)
- PC (pyruvate carboxylase)
- IWS1 (interacts with SUPT6H, CTD assembly factor 1)
- NOP53 (NOP53 ribosome biogenesis factor)
- GPX4 (glutathione peroxidase 4)
- HSD17B12 (hydroxysteroid 17-beta dehydrogenase 12)
- DHX15 (DEAH-box helicase 15)
- AGMAT (agmatinase (putative))
- GANAB (glucosidase II alpha subunit)
- ALDH4A1 (aldehyde dehydrogenase 4 family member A1)
- MYDGF (myeloid derived growth factor)
- RFC5 (replication factor C subunit 5)
- FASTKD4 (FASTK mitochondrial RNA regulator 4)
- PKLR (pyruvate kinase L/R)
- VARS1 (valyl-tRNA synthetase 1)
- TOLLIP (toll interacting protein)
- PSMB5 (proteasome 20S subunit beta 5)
- PSPH (phosphoserine phosphatase)
- TFB1M (transcription factor B1, mitochondrial)
- FASN (fatty acid synthase)
- MTHFS (methenyltetrahydrofolate synthetase)
- ACSL3 (acyl-CoA synthetase long chain family member 3)
- MAP7D3 (MAP7 domain containing 3)
- ALB (albumin)
- EEF1E1 (eukaryotic translation elongation factor 1 epsilon 1)
- SLC25A1 (solute carrier family 25 member 1)
- RAB5A (RAB5A, member RAS oncogene family)
- UGGT1 (UDP-glucose glycoprotein glucosyltransferase 1)
- SMIM20 (small integral membrane protein 20)
- POGLUT1 (protein O-glucosyltransferase 1)
- ALDH1A1 (aldehyde dehydrogenase 1 family member A1)
- ST6GAL1 (ST6 beta-galactoside alpha-2,6-sialyltransferase 1)
- SHMT1 (serine hydroxymethyltransferase 1)
- RNF5 (ring finger protein 5)
- OSTC (oligosaccharyltransferase complex non-catalytic subunit)
- ASL (argininosuccinate lyase)
- TARS2 (threonyl-tRNA synthetase 2, mitochondrial)
- DPP3 (dipeptidyl peptidase 3)
- KIF7 (kinesin family member 7)
- POLD1 (DNA polymerase delta 1, catalytic subunit)
- TOM1 (target of myb1 membrane trafficking protein)
- AGT (angiotensinogen)
- ARID3A (AT-rich interaction domain 3A)
- DECR2 (2,4-dienoyl-CoA reductase 2)
- TTC38 (tetratricopeptide repeat domain 38)
- PCYT2 (phosphate cytidylyltransferase 2, ethanolamine)
- ITIH2 (inter-alpha-trypsin inhibitor heavy chain 2)
- ACSL4 (acyl-CoA synthetase long chain family member 4)

Lower abundance (98):
- MAN1B1 (mannosidase alpha class 1B member 1)
- DDX54 (DEAD-box helicase 54)
- RGS12 (regulator of G protein signaling 12)
- ABHD6 (abhydrolase domain containing 6, acylglycerol lipase)
- SIDT1 (SID1 transmembrane family member 1)
- FUBP1 (far upstream element binding protein 1)
- MCC (MCC regulator of Wnt signaling pathway)
- HRAS (HRas proto-oncogene, GTPase)
- KIF20A (kinesin family member 20A)
- SHQ1 (SHQ1, H/ACA ribonucleoprotein assembly factor)
- OPTN (optineurin)
- DCBLD2 (discoidin, CUB and LCCL domain containing 2)
- UBE4B (ubiquitination factor E4B)
- SP100 (SP100 nuclear body protein)
- PBK (PDZ binding kinase)
- ABCF2 (ATP binding cassette subfamily F member 2)
- PRIM1 (DNA primase subunit 1)
- INTS2 (integrator complex subunit 2)
- SUPT4H1 (SPT4 homolog, DSIF elongation factor subunit)
- APPL2 (adaptor protein, phosphotyrosine interacting with PH domain and leucine zipper 2)
- RIOK1 (RIO kinase 1)
- RAB4B (RAB4B, member RAS oncogene family)
- PHC3 (polyhomeotic homolog 3)
- IDH3A (isocitrate dehydrogenase (NAD(+)) 3 catalytic subunit alpha)
- IKBKB (inhibitor of nuclear factor kappa B kinase subunit beta)
- SUCLA2 (succinate-CoA ligase ADP-forming subunit beta)
- GMIP (GEM interacting protein)
- PTP4A2 (protein tyrosine phosphatase 4A2)
- MRPS31 (mitochondrial ribosomal protein S31)
- CIROZ (ciliated left-right organizer protein containing ZP-N domains)
- IDH3B (isocitrate dehydrogenase (NAD(+)) 3 non-catalytic subunit beta)
- SH3BGRL (SH3 domain binding glutamate rich protein like)
- SLC12A2 (solute carrier family 12 member 2)
- UBAC1 (UBA domain containing 1)
- YIPF1 (Yip1 domain family member 1)
- CALHM2 (calcium homeostasis modulator family member 2)
- EFCAB14 (EF-hand calcium binding domain 14)
- ENPP4 (ectonucleotide pyrophosphatase/phosphodiesterase 4)
- DENND4C (DENN domain containing 4C)
- TTF2 (transcription termination factor 2)
- IDH3G (isocitrate dehydrogenase (NAD(+)) 3 non-catalytic subunit gamma)
- UQCRQ (ubiquinol-cytochrome c reductase complex III subunit VII)
- MYO9B (myosin IXB)
- PLXNA1 (plexin A1)
- STRN (striatin)
- NUMBL (NUMB like endocytic adaptor protein)
- NDUFB2 (NADH:ubiquinone oxidoreductase subunit B2)
- RBMS1 (RNA binding motif single stranded interacting protein 1)
- NDUFS4 (NADH:ubiquinone oxidoreductase subunit S4)
- IRF2BPL (interferon regulatory factor 2 binding protein like)
- UBE2Z (ubiquitin conjugating enzyme E2 Z)
- MOCS2 (molybdenum cofactor synthesis 2)
- S100A10 (S100 calcium binding protein A10)
- STAM (signal transducing adaptor molecule)
- DHRS4 (dehydrogenase/reductase 4)
- EMD (emerin)
- NDUFA2 (NADH:ubiquinone oxidoreductase subunit A2)
- PRR14 (proline rich 14)
- CGREF1 (cell growth regulator with EF-hand domain 1)
- MBLAC2 (metallo-beta-lactamase domain containing 2)
- ANXA1 (annexin A1)
- UQCRB (ubiquinol-cytochrome c reductase binding protein)
- KRT80 (keratin 80)
- LDHB (lactate dehydrogenase B)
- ACYP2 (acylphosphatase 2)
- INTS5 (integrator complex subunit 5)
- ABCC4 (ATP binding cassette subfamily C member 4 (PEL blood group))
- GOPC (golgi associated PDZ and coiled-coil motif containing)
- DPH2 (diphthamide biosynthesis 2)
- MTMR6 (myotubularin related protein 6)
- BSDC1 (BSD domain containing 1)
- COG2 (component of oligomeric golgi complex 2)
- GTPBP2 (GTP binding protein 2)
- PRKD3 (protein kinase D3)
- GSTZ1 (glutathione S-transferase zeta 1)
- TMLHE (trimethyllysine hydroxylase, epsilon)
- MRPS33 (mitochondrial ribosomal protein S33)
- AKAP17A (A-kinase anchoring protein 17A)
- MYH9 (myosin heavy chain 9)
- COPS7A (COP9 signalosome subunit 7A)
- PRAM1 (PML-RARA regulated adaptor molecule 1)
- MAGI1 (membrane associated guanylate kinase, WW and PDZ domain containing 1)
- S100A6 (S100 calcium binding protein A6)
- ITFG1 (integrin alpha FG-GAP repeat containing 1)
- KIAA1143 (KIAA1143)
- NUBPL (NUBP iron-sulfur cluster assembly factor, mitochondrial)
- DUT (deoxyuridine triphosphatase)
- TLK2 (tousled like kinase 2)
- PRTFDC1 (phosphoribosyl transferase domain containing 1)
- ARHGEF39 (Rho guanine nucleotide exchange factor 39)
- CENPH (centromere protein H)
- RHOF (ras homolog family member F, filopodia associated)
- HMCES (5-hydroxymethylcytosine binding, ES cell specific)
- PDP1 (pyruvate dehydrogenase phosphatase catalytic subunit 1)
- CTBP2 (C-terminal binding protein 2)
- NDUFS6 (NADH:ubiquinone oxidoreductase subunit S6)
- RNF149 (ring finger protein 149)
- AFG2A (AAA ATPase AFG2A)
